Organism: Mus musculus
Source: Gene Ontology annotations
Aspect: biological process
Evidence codes: IGI genetic interaction

Genes annotated directly (4):
- Kcnj8 (potassium inwardly-rectifying channel, subfamily J, member 8): acts upstream of or within, IGI with Abcc8 PMID:17883401
- Pak1 (p21 (RAC1) activated kinase 1): acts upstream of or within, IGI with Nf1 PMID:25242307
- Nf1 (neurofibromin 1): acts upstream of or within, IGI with Pak1 PMID:25242307
- Abcc8 (ATP-binding cassette, sub-family C member 8): acts upstream of or within, IGI with Kcnj8 PMID:17883401

GO term: glutamate secretion, neurotransmission
The controlled release of glutamate by a cell, in which the glutamate acts as a neurotransmitter.
Identifier: GO:0061535
Parent terms: is a neurotransmitter secretion; is a glutamate secretion; is a L-glutamate import; part of synaptic transmission, glutamatergic
